Set: fatal familial insomnia
Species: Homo sapiens
Database: Harmonizome dataset DISEASES Text-mining Gene-Disease Association Evidence Scores
Description: OMIM mapping confirmed by DO. [SN]. (Human Disease Ontology, DOID_0050433)
Set type: disease
Association: gene-disease associations from automated text-mining of biomedical literature
Measurement: association by text-mining

Genes (27):
PRNP, PNMA2, MARK4, GDI1, HCRT, MSMB, PRND, YWHAB, CPEB1, TPH1, TXNDC9, PVALB, PER2, PRODH, NMT1, NDP, SLC1A3, HSF4, ENO2, PER3, SMUG1, ADAM10, MCM8, AIF1, GH1,
MAP4, ERAS
